# protein tag activity

Organism: Macaca mulatta
Source: Gene Ontology annotations
Aspect: molecular function
Evidence codes: IBA biological aspect of ancestor; IEA electronic annotation

A molecular function exhibited by a protein that is covalently attached (AKA tagged or conjugated) to another protein where it acts as a marker, recognized by the cellular apparatus to target the tagged protein for some cellular process such as modification, sequestration, transport or degradation.

Genes annotated directly (2):
- ISG15 (ISG15 ubiquitin like modifier): enables, IBA; IEA
- UBL5 (ubiquitin like 5): enables, IEA; IBA

Genes annotated directly: enables, IBA (15):
A0A5F7ZP47, A0A5F7ZZZ8, ATG12, F6TMI7, JPT1, LOC699185, LOC712329, LOC718909, RPS27A, SUMO1, SUMO3, UBA52, UBB, UBC, URM1

Identifier: GO:0031386
Synonyms: protein tag; ubiquitin-like protein modifier
Parent terms: is a molecular tag activity
